Organism: Homo sapiens
Source: Harmonizome dataset MiRTarBase microRNA Targets
Set type: microRNA
Association: target gene-microRNA associations from low-throughput or high-throughput microRNA targeting studies
Measurement: association by data aggregation

Genes (249):
UBE2N, RPS24, NUP210, KPNA6, C15orf40, RBM33, RBM6, NAIP, RPS7, PLP2, YWHAE, ASXL3, YOD1, NDUFB5, ZNF571, ATXN1, NUF2, SLC30A7, RACGAP1, TIMP3, NME2, NUFIP2, ANKRD28, FOS, SPTSSA,
NFYC, FBXO28, MKI67, PTPRF, CENPT, LAMTOR5, RHOA, ZKSCAN8, CHCHD2, TUBA1C, TBK1, TUB, ASXL2, PEX19, DDIT4, CERS2, LIMS1, PELO, RNF4, NHSL1, CLIC1, PLOD2, B4GALT2, GCN1, TRPC3,
ERC1, UNC13B, PHF21A, PTEN, ACIN1, FMR1, CASP3, NDFIP1, GTF2E1, BCL2L11, TNKS2, ATP2A2, LGTN, SKI, TMEM132B, POLG, CDKN1B, HECTD2, CDKN1C, SGTA, TNFSF10, AP3B1, ABHD3, BRAP, CCSAP,
GPR107, TMEM245, PRDM16, BNIP3L, ATL2, MIDN, DDX3Y, DENR, ATP6V1E1, TIAM1, TDRP, H2AC20, UTP14A, USP28, ARHGEF18, BRD1, SKIC8, ZNF35, TMED7, BNIP3, SRP68, CXorf38, HMGXB4, SPRYD3, TIPARP,
UQCR10, YWHAB, TOMM20, SF1, CCT3, TSC22D2, FSCN1, TMEM64, TMEM168, TNIP1, SMCHD1, ZNF652, PITPNM1, POU3F2, KIT, NT5DC2, FUS, ACTG1, STAMBP, PANK3, UBE2J1, MEOX2, AP2A1, SAPCD2, ACTB,
FARSA, UBC, POGZ, BMF, SLC6A9, MBNL1, H2AC8, TRAF4, NUCLEOLIN, VPS53, H3C13, ICAM1, PXN, RPLP0, H2AC6, EIF4G3, HOXC10, GLYR1, TOB2, HNRNPA0, ZEB2, PKM, RNF44, DDAH1, BBC3,
WEE1, TSN, DVL2, TP53, UHRF1, PDIK1L, HECTD1, NFYA, AGAP1, ARIH2, YY1, CNRIP1, PSMB5, ZNF275, DKK2, KLF9, CREBZF, GID8, APOL2, NOP58, USP18, MFN2, CABYR, RPL21, RBM39,
TMEM183A, KLHL8, RPL15, PSMD4, RNF20, DHX15, ZYX, CSTF2T, ADD1, CORO1A, DYNC2I2, TFAP2A, TICAM1, DYNC1H1, CCDC142, AMOT, NR2C2AP, TLE4, EEF1A1, SF3B3, LYSMD1, EIF2AK1, LHFPL2, XRCC6, MIEN1,
CYP1B1, ARHGAP42, LRP6, FBN3, SPAG5, FLNA, PHF12, PPP1R15B, TMEM248, ARID1A, BAG3, NUP205, PEG10, AMMECR1L, HNRNPD, MYBL1, SELE, CDC25C, NDUFS1, CROT, GATAD2B, CNOT1, SEPHS1, KIF16B, TRIM28,
E2F3, ESR1, IQCE, RAB5C, PTBP3, LDHB, PEX1, MDFIC, EVL, DICER1, TCEAL1, KHSRP, ELAVL2, ADGRL2, PALB2, ACSL3, MTSS2, HIVEP1, CTNNB1, NABP2, HSPA1B, FOXO3, RUNDC3B, H3C4

Gene list: hsa-miR-221-3p
Link: http://mirtarbase.mbc.nctu.edu.tw/php/detail.php?mirtid=MIRT000137
